# ZFP57 (ZFP57 zinc finger protein)

Organism: Homo sapiens
Source: ChEA3, Enrichr query co-occurrence library
Content: the 300 genes that most often appear with the factor in gene lists submitted for enrichment analysis

Co-occurring genes (299):
AURKB, CXXC1, NCOA3, CXCL10, HOOK2, TINAGL1, EGR1, DLEC1, PXDN, VSIG2, BHLHE40, SERPINE1, MYCN, CDKN1A, FN1, KLF4, FOS, ENC1, IER3, CCN2, IGFBP2, SFRP1, MYBL2, KLF2, SGK1,
SERPINB8, AKAP12, PTGS2, TUBB2B, THBS1, HOOK1, CHEK2, LRIG1, PTP4A3, PLPPR3, COL4A1, DUSP6, GABBR1, MRTFA, GDF15, NID2, DPYSL3, MEST, SLC2A3, EGR2, PLK2, DDR2, NID1, COL4A2, SOAT2,
KIT, TXNIP, CYP1B1, TNC, ANGPTL4, SOX4, TBX3, UPP1, CCN1, IGFBP3, PDPK1, SOCS3, LOXL2, FANCA, DUSP4, PKN1, LPAR1, COL1A1, VCAN, CELSR1, ACTA2, SOX11, RRM2, MCAM, SOX2,
BCAT1, FGFR1, SPARC, ATF3, SPRY4, NANOG, ETV5, PRKCSH, NCAM1, ICAM1, DPYSL2, SHISA2, VIM, SULF2, CA2, FZD9, FSCN1, APOE, ETV4, MYC, JUNB, SMIM29, FADS1, PEG10, PCDHB16,
PMEPA1, PLAGL1, DUSP12, POLR2D, TFCP2L1, CD9, CXCL12, LGALS12, JAM2, UHRF1, TAGLN, COBL, THBS2, NUPR1, SULF1, COL5A2, FBLIM1, FBN2, F2R, SLC29A1, IFITM3, CDKN1C, PLAT, HMOX1, MARCKSL1,
NR4A1, ID3, HSPB1, EMP1, PRDM1, LAMC2, SLC7A11, CCL2, LGALS3BP, COL3A1, MMP2, BASP1, FOSB, IFITM1, TOP2A, KLF5, VCAM1, JUN, DDIT4, ADAMTS1, PLAUR, COL5A1, MMP9, CACNA1A, CKB,
MME, EPHA2, TET1, STMN2, PHLDA1, FHL2, CHD6, MKI67, GATD3, NDRG1, TGM2, LPL, SGK3, MYL9, ANXA3, SOCS2, BCL3, BNC2, ASNS, CCND1, GJA1, EPAS1, TGIF1, NNAT, SFRP2,
CCND2, JARID2, UCHL1, GPX3, APOD, DUSP5, RGS16, ALPL, ITGA5, COL18A1, ADAM19, POSTN, NFIB, CEP55, GPRC5A, MDK, S100G, FZR1, CSRP2, EPHA4, CPA4, BMP4, SERPINE2, TUBA4A, NR4A2,
PDGFRA, COL1A2, RAI14, PHC1, CDH15, BCL11A, FST, LGALS3, ADAMTS9, ITGB3, NFKBIA, KCNK5, FLNC, CSRP1, IGF2, GFPT2, GADD45B, FLNB, GASK1B, MT2A, TIMP1, PGF, STMN1, ARID4A, CSTB,
INHBA, SLC2A1, CNTN1, ADAM12, RSAD2, WNT5A, DDR1, MYOF, CLDN4, BTG2, DHRS3, KLF9, NPTX2, DYSF, C3, NIBAN1, ARID5B, TGFBI, CCNB1, HBEGF, GLI2, COLEC11, CXCL1, LONP1, NPPC,
DSP, PPIC, SLC7A5, COL12A1, FSTL1, KIF26B, CFH, PROM1, DAB2, LAPTM5, CHAC1, MGP, TIMP3, CXCR4, RASGRP2, NELL2, SERPING1, ANLN, EDN1, TOX4, SIK1, VEGFC, NRP1, CD24, GRB10,
ANK1, CXADR, NES, IGFBP5, GEM, IGFBP7, IER2, ALCAM, PHLDB2, ZNF462, FABP3, PDGFA, ID2, GCNT2, ENPP2, IL33, IGFBP4, CD38, CDH11, ANXA2, CRYAB, NFKBIZ, CCDC80, CD200
